ADM5 (Homo sapiens): relations recorded in curated interaction databases

ADM5 interacts with DDX39A (BioGRID) [PMID 32393512]; OTUD4 (BioGRID) [PMID 31138677].